Organism: Xenopus laevis
Source: Alliance of Genome Resources disease annotations
Evidence codes: IEA electronic annotation

Associated genes (1):
- vps16.S (VPS16, CORVET/HOPS core subunit S homeolog): implicated via orthology, IEA based on VPS16 (Hsa)

Disease: dystonia 30
A dystonia characterized by the onset of symptoms in the first decades of life, with oromandibular, cervical, bulbar, or upper limb dystonia, and usually show slow progression to generalized dystonia. Some patients may lose ambulation and have neurocognitive impairment, including mild intellectual disability or psychiatric manifestations with has material basis in heterozygous mutation in the VPS16 gene on chromosome 20p13.
Identifier: DOID:0060937
Synonyms: DYT30; VPS16-associated disorder; VPS16-related condition
Parent terms: is a autosomal dominant disease; is a dystonia
